# D-ribose catabolic process

Organism: Aspergillus nidulans FGSC A4
Source: Gene Ontology annotations
Aspect: biological process
Evidence codes: IEA electronic annotation

The chemical reactions and pathways resulting in the breakdown of D-ribose (ribo-pentose).

Genes annotated directly (1):
- ANIA_07995 (ribokinase): involved in, IEA

Identifier: GO:0019303
Synonyms: D-ribose breakdown; D-ribose catabolism; D-ribose degradation
Parent terms: is a D-ribose metabolic process; is a pentose catabolic process
